GO term: nitric-oxide synthase inhibitor activity
Species: Canis lupus familiaris
Database: Gene Ontology annotations
Description: Binds to and stops, prevents or reduces the activity of nitric oxide synthase.
Identifier: GO:0036487
Synonyms: nitric oxide synthase inhibitor activity; NOS inhibitor activity
Parent terms: is a enzyme inhibitor activity; is a nitric-oxide synthase regulator activity
Aspect: molecular function
Evidence codes: IEA electronic annotation

Genes annotated directly (3):
- ATP2B4 (ATPase plasma membrane Ca2+ transporting 4): enables, IEA
- CAV1 (caveolin 1): enables, IEA
- DDAH1 (dimethylarginine dimethylaminohydrolase 1): enables, IEA
